ZNF177
Homo sapiens, miEAA, NPInter precursor

microRNAs (3):
- hsa-mir-421
- hsa-mir-194-2
- hsa-mir-6838
